Organism: Homo sapiens
Source: Harmonizome
Gene-disease associations sourced from curated repositories, GWAS catalogues, animal models and the scientific literature

Retinol Deficiency: CYP1B1, HAMP, RBP4
Acute Bilineal Leukemia: TLX3
Developmental And Speech Delay Due To Sox5 Deficiency: SOX5
Nonbacterial Gastroenteritis: AHI1, ASZ1, NCKIPSD
Postoperative Stroke: F5, FLVCR1
2Q33.1 Microdeletion Syndrome: SATB2
Eye Poking: GUCY2D, RPE65
  Repetitive pressing, poking, and/or rubbing in the eyes. (Human Phenotype Ontology, HP_0001483)
Mucosal Melanoma Of The Head And Neck: NES, TP53
Irregular Myelin Loops: MTMR2
Infection Caused By Trichinella: F2RL1, NR1I2, SLC52A1
Neutrophilic Eccrine Hidradenitis: BRAF
Chronic Enterocolitis: IL10, KNG1
Acute Promyelocytic Leukemia, In Remission: PRAM1
Periodontitis, Acute Nonsuppurative: FGF2
Lh - Luteinizing Hormone Deficiency: LHB, PLOD1
Branchiootic Syndrome: ANLN, EYA1, GLI3, GOSR2, SIX1
  A syndrome characterized by malformations of the outer, middle and inner ear and branchial and renal malformations. Mutations of the EYA1, SIX1 and SIX5 genes are associated with the syndrome. (Human Disease Ontology, DOID_0060232)
Malignant Ovarian Thecoma: PADI4
Left Isomerism: CCDC40
Congenital Abnormal Shape Of Inner Ear: POU3F4
Apocrine Adenoma: BRAF, KRAS, PIK3CA, WNT10A
Acute Febrile Encephalopathy: NUP214
Recurrent Systemic Pyogenic Infections: LYST
Chromosome 7, Trisomy 7P: PAX2, TWIST1
Chromosome 5P13 Duplication Syndrome: NIPBL
Cardiac Iron Overload: GSTM1, HFE, HPGDS, VDR
Fumarase Deficiency: ACO2, CHPT1, DHDDS, FH, GPT
Tented Philtrum: MAB21L1
Extramedullary Myeloma: CD44, NCAM1, PTPRC, SLAMF7
Iga Myeloma: ALB, MYOM2
Hennekam Lymphangiectasia-Lymphedema Syndrome: ADAMTS3, CCBE1, CD36, FAT1, FAT4, VEGFC

Collection: DisGeNET Gene-Disease Associations
